# MAFF

Organism: Homo sapiens
Source: Enrichr library BioPlex 2017
Set type: proteins that physically interact with the named protein or belong to its complex
Resource: http://bioplex.hms.harvard.edu/

Genes (14):
GIT2 NFE2L2 BACH2 DEUP1 NEK9 CCDC6 MIS12 BACH1 CALCOCO1 NFE2L1 RTL6 NFE2L3 GAPDHS GIT1
